spindle midzone
Canis lupus familiaris, Gene Ontology annotations

The area in the center of the spindle where the spindle microtubules from opposite poles overlap.

Identifier: GO:0051233
Synonyms: central spindle; spindle equator
Parent terms: is a cellular anatomical structure; part of spindle
Child terms with annotated genes: mitotic spindle midzone (10); meiotic spindle midzone (1)
Aspect: cellular component
Evidence codes: IBA biological aspect of ancestor; IEA electronic annotation; ISS sequence or structural similarity

Genes annotated directly (2):
- UNC119 (unc-119 lipid binding chaperone): is active in, IBA | located in, IEA; ISS
- CDC42 (cell division cycle 42): located in, ISS

Genes annotated directly: is active in, IBA (14):
AURKB, BIRC5, LOC102152698, AFMID, AURKA, A0A8I3P3I5, A0A8I3NPG2, LOC100684434, MAPRE1, MAPRE3, A0A8I3MHE3, LOC119867156, A0A8I3MRE1, LOC100682736

Genes annotated directly: located in, IEA (9):
- ARL8B (ADP ribosylation factor like GTPase 8B)
- CENPE (centromere protein E)
- GEM (GTP binding protein overexpressed in skeletal muscle)
- KIF14 (kinesin family member 14)
- KIF20B (kinesin family member 20B)
- LUZP1 (leucine zipper protein 1)
- PKP4 (plakophilin 4)
- PLK1 (polo like kinase 1)
- RIF1 (replication timing regulatory factor 1)

Genes annotated directly: is active in, IBA | located in, IEA (4):
CDCA8 AURKC CENPV RACGAP1

Further genes annotated to more specific terms (9):
- CTTN (cortactin)
- EML1 (EMAP like 1)
- INCENP (inner centromere protein)
- KIF18A (kinesin family member 18A)
- KIF18B (kinesin family member 18B)
- MAP10 (microtubule associated protein 10)
- NUMA1 (nuclear mitotic apparatus protein 1)
- PRC1 (protein regulator of cytokinesis 1)
- RCC2 (regulator of chromosome condensation 2)
